colonic inflamation
Mus musculus, PTMsigDB

Category: disease-associated sites curated by PhosphoSitePlus

Proteins with sites that go up (5):
- Map3k3 (mitogen-activated protein kinase kinase kinase 3): S337 up; PMID 29487189
- O88643: S144 up
- Pak2 (p21 (RAC1) activated kinase 2): S141 up; PMID 29487189
- Akt1 (Akt serine/threonine kinase 1): T308 up; PMID 20580720
- Trim28 (tripartite motif-containing 28): S473 up; PMID 29487189
